Organism: Aspergillus nidulans FGSC A4
Source: Gene Ontology annotations
Aspect: biological process
Evidence codes: IEA electronic annotation

Genes annotated directly (1):
- ANIA_04947 (dolichyl-phosphate beta-D-mannosyltransferase): involved in, IEA

Further genes annotated to more specific terms (36):
ANIA_00049 ANIA_00315 ANIA_00367 ANIA_00636 ANIA_00871 ANIA_01796 ANIA_02096 ANIA_03826 ANIA_04235 ANIA_04495 ANIA_04991 ANIA_05011 ANIA_05414 ANIA_05688 ANIA_05868 ANIA_06128 ANIA_06534 ANIA_06589 ANIA_07293 ANIA_07375 ANIA_07650 ANIA_08070 ANIA_08806 ANIA_10157 ANIA_10611
ANIA_11000 ANIA_11234 gpi10 gpi14 gwt1 las21 mcd4 pbn1 PIG-S pigc smp3

GO term: glycolipid metabolic process
The chemical reactions and pathways involving glycolipids, a class of 1,2-di-O-acylglycerols joined at oxygen 3 by a glycosidic linkage to a carbohydrate part (usually a mono-, di- or tri-saccharide). Some substances classified as bacterial glycolipids have the sugar group acylated by one or more fatty acids and the glycerol group may be absent.
Identifier: GO:0006664
Synonyms: glycolipid metabolism
Parent terms: is a liposaccharide metabolic process
Child terms with annotated genes: GPI anchor metabolic process (29); glycosphingolipid metabolic process (5); glycolipid biosynthetic process (35)
